Organism: Mus musculus (genes given as human orthologs)
Source: Harmonizome dataset MPO Gene-Phenotype Associations
Set type: phenotype
Association: gene-phenotype associations from phenotyping studies of knockout mice
Measurement: association by various assays depending on phenotype

Genes (492):
ARL6 SEPTIN4 EHD4 BMP8A ETV5 CNBD2 LARP7 SCMH1 VDR DNMT3L FYN VHL DMRTC2 MOS ZP3 NR5A1 NKD1 RXFP2 NPHP1 EHD1 AGPS PRDM14 PAFAH1B1 SAFB MAP7
CLIP1 BGLAP SPMAP2 ODF2 RAD51C JAM3 ZBTB16 OCA2 PCNA BRDT JMJD1C CAPZA3 KATNAL1 STYX CADM1 TDRKH SLC26A4 WIPF3 TSN BCL2 ROR2 PHYH TALDO1 FANCM OPRM1
INSL3 NCOA2 MDC1 ELOVL2 PDS5B ZFP42 SPESP1 FABP9 GTSF1 ASPM RBP4 TARBP2 STAG3 ROS1 ATAT1 LDB1 PLA2G3 CSF1 LIPE APAF1 FETUB SLIRP BAX PROKR2 MKKS
NPM2 CSNK2A2 TNF LHB KCNJ6 DDR2 NECTIN2 CCDC169-SOHLH2 CIT C1GALT1 CIB1 LAMA2 TEKT4 SIRT1 SPATA22 HMGA1 CCNE2 EPB41L2 NANOS3 CUL4A TAF4B CPEB1 TRIP13 NHLH2 ADAMTS2
HSF2 PANK2 GHR SYCP2 NANOS2 CHTF18 SYCE1 TAF7L ASZ1 AHR SMARCAD1 TBPL1 AGTPBP1 TEKT3 ESR1 ZPBP AMPH INPP5B FOXP3 CYP26B1 MEI4 RAD18 SCARB1 RARA SMPD1
TEX14 AKAP9 IKBKG LMNA PRSS21 ATM ING2 DAZAP1 TASP1 HMGB2 ZC3HC1 UBR2 KISS1R HSPA4L AKAP4 HORMAD1 DND1 TDRD1 TEX12 UBB TDRD6 USP2 CTDNEP1 IDO1 CDK5RAP2
FIGLA SLC12A2 AKT1 CXCR4 AK7 BBS4 SPACA1 TDRD5 HORMAD2 SLC26A8 KDM2B HCN2 EGR4 GMCL1 STX2 FSHR PEPD NPHP4 KLHL10 CYP19A1 GPX5 GRID2 PSME4 BUB1B LIMK2
NPC1 NR0B1 FANCD2 FHL5 AGO4 PRND CCNA1 NRIP1 MYBL1 SOX3 TBXT FOXJ1 FOXI1 BTRC TIAL1 MCM9 PUM1 VPS54 CAMK4 SPEM1 CDK2 SPAG6 PADI6 USP1 SCN8A
AFF4 RABL2A CYP17A1 BMP8B H1-7 PIN1 CLDN11 RSPO1 ATP1A4 EGR1 MSH4 DDX4 DYNLT2 PTH2 KDM3A SYCE3 TEKT2 OVOL1 ACOX1 PICK1 HOXA10 CTTN IP6K1 PSAP SPAG16
TNP2 ALKBH1 RAD21L1 SYCP3 ITPA AMBP SLC25A31 ACVR2A KDM4D FADS2 BBS1 DPCD SLC19A2 NPEPPS FKBP6 LRP8 CDK4 CD59 RSPH1 MSH5 QKI CDC20 MEI1 CHD5 WNT5A
FKBP4 YBX3 TPST2 BSG GALNTL5 MOV10L1 LHCGR FOXN1 GOLGA3 SYCP1 LIN28A REC8 CSF1R HERC2 E2F6 GGT1 GALNT3 KISS1 KRT19 GAMT SLX4 MORC1 GNPAT VDAC3 SIAH1
RXFP1 LPIN1 TET1 PLD6 TNP1 PFDN5 PHF13 LEPR SPO11 DMRT1 MGAT2 PEG3 TBPL2 IRS2 CKS2 SPINK2 CBX3 SEPTIN12 PLK4 YBX2 ENO4 MEIG1 ARL4A PRNP WDR48
LHX3 REST LOC101929327 TSC22D3 MEIOB NBN MCM8 RNF168 ODF1 ADGRG2 APOB PIP5K1A TP73 EWSR1 GAL3ST1 OAZ3 ARHGDIA TTLL1 PRDM1 GJA1 CIRBP CDKN2D FANCC M1AP NXF2
PIWIL1 CCND2 EIF4G3 PRM1 RNF17 ZGLP1 NUP210L HMGA2 JUND PRDX4 SMC1B MAEL PIWIL2 HSP90AA1 KMT2E DMC1 CCNB1IP1 PRM2 ADAD1 BMP4 NR2C2 TSSK6 CASP2 HIP1 CELF3
HELQ TEX15 PMS2 ESR2 AURKC CATSPER3 PTGS2 HOXA11 AR SELENOP SMAD5 NOBOX CREM PTGER2 HSD17B4 BOLL RXRB SIX5 MAN2A2 MAP3K4 RBM5 IMMP2L KIT ADRM1 HSPA4
CSTF2T GOPC FSHB CST3 CATSPERD DPY19L2 CLCN2 GBA2 NEURL1 SGPL1 MNS1 NME5 P2RX1 BCL2L1 ZFX STRBP SOX8 FMN2 SPAG9 UBE3A BRWD1 ZP1 TRPV6 PIWIL4 BUB1
LFNG TERB1 TTLL5 RIMBP3 RANBP9 GTF2A1 SH2B1 ADRA1B MAD2L2 TPGS1 HOOK1 DNAJA1 PPP1CC NSUN7 GPR3 MAP2 SPEF2 GPX4 PABPC1L CREB3L4 SOX2 PLEKHA1 LMTK2 ATR TBC1D20
INSL6 PSMC3IP BRCA2 CLPP KITLG WNT4 ADCY10 CATSPER4 TGFB2 PATZ1 DHH PPM1D BMP15 AURKB UTP14C BRCA1 CENPB GNRHR RANBP1 MCPH1 VRK1 ADIPOR2 EXO1 FANCA BCL6
STRA8 ALKBH5 TDRD9 PAFAH1B2 FOXO3 SLC4A2 NOS3 DAZ2 BCL2L2 RLN1 CNOT7 KL KATNB1 NUPR1 MLH3 PRDM9 WT1 CDK16 CIP2A TERC ZP2 POLG FOXC1 LRAT MLH1
CDC25B SBF1 RBM44 AGFG1 SERPINA5 RNF8 FANCL SEC23IP EPHB6 SGO2 SUN1 HERC4 SMAD1 UBE2B ZPBP2 BBS2 TMF1

Gene list: abnormal germ cell morphology
Any structural anomaly of a reproductive cell. (Human Phenotype Ontology, HP_0012862)
Link: http://www.informatics.jax.org/searches/Phat.cgi?id=MP:0002208
